Relations of Homo sapiens RPA3 in MSigDB transcription factor motif sets, through Pathway Commons

RPA3 has its expression controlled by AR; CBFA2T2; CBFA2T3; CEBPA; CEBPB; CEBPD; CRX; CUX1; HOXA4; JUN; MEF2A; MYOD1; PBX1; POU2F1; REPIN1; RUNX1; STAT5A; TCF3; TFAP4; VSX1.